Organism: Mus musculus
Source: CellMarker 2.0
Tissue: Stomach
Condition: normal

Marker genes (2):
- Barx1 (BarH-like homeobox 1): experiment (PMID 32855417)
- Hlx (H2.0-like homeobox): experiment (PMID 32855417)

Cell type: Mesoderm, Stomach
Cell Ontology: CL:0000222
Papers: Single cell transcriptomics identifies a signaling network coordinating endoderm and mesoderm diversification during foregut organogenesis. Nature communications 2020 (PMID 32855417)
